Organism: Homo sapiens
Source: DIANA-TarBase v9 (part 2 of 2)

Targets supported by HITS-CLIP, continued:
WSB1, POLR2K, LIN9, PDZD8, KMT2E, RPL17-C18orf32, BDNF, RSRP1, PPP1R2B, ZNF615, ATMIN, SLC35F1, HLF, FLRT2, DCHS2, STX16, C9orf78, RAB10, DEPDC1B, C2CD5, MAP2, SLC7A2, ENSG00000282034, RETREG3, SEL1L3,
IGF2R, FAM111B, FAM199X, RPL36A, LARP4, ANP32E, CYRIA, OLFM3, HNRNPLL, RLF, DNMBP, ENSG00000241489, CTTN, ANKRD13C, HEATR5B, SLITRK5, CCDC181, TTBK2, ETNPPL, NEGR1, DLAT, LIN7C, ALCAM, RPE, COX15,
CCNI, SAMD12, XYLT1, UNC50, UBE2V2, PCDHA13, SNRNP40, TFAP2C, MATCAP1, LRRC3B, FAM117B, GOLGA5, ZBTB16, NEK4, CLVS2, AHCTF1, GUSB, BMS1, GOLGA8A, TBC1D22B, CEP126, EPHA7, PDHA1, KLF9, IKZF4,
ZZZ3, WNK1, SGCB, RAB7A, RANBP9, CDK17, ADK, UNKL

Targets supported by HITS-CLIP, Luciferase Reporter Assay (1):
RECK

Targets supported by HITS-CLIP, PAR-CLIP (897):
AASDHPPT, ABCE1, ABHD17B, ABHD18, ABHD2, ABI1, ABL2, ACACA, ACLY, ACTN1, ACTN4, ACTR10, ACTR3, ACVR2B, ADAM10, ADGRG6, ADIPOR1, AFAP1, AFF4, AFTPH, AGFG1, AGO2, AGO3, AIF1L, AKAP9,
AKIRIN1, ALDH2, ALDH3A2, ALG10B, ALG13, ANKFY1, ANKIB1, ANKRD12, ANKRD17, ANKRD44, ANKRD50, ANLN, ANXA1, ANXA2, APPBP2, ARF1, ARF6, ARFGEF1, ARFGEF2, ARFGEF3, ARFIP1, ARHGAP29, ARHGAP5, ARID1B, ARID2,
ARID3A, ARL15, ARL5B, ARPP19, ARRDC3, ARSB, ASAP1, ASCC3, ATF2, ATM, ATP11B, ATP11C, ATP1B1, ATP2A2, ATP2B1, ATP2C1, ATP6AP2, ATP6V1B2, ATP6V1G1, ATRX, ATXN7L3B, AVL9, B4GALT6, BAG2, BAZ1B,
BAZ2A, BAZ2B, BBS10, BCL9, BCOR, BHLHE40, BICD2, BIRC6, BLTP1, BLTP2, BMAL2, BMI1, BMP2, BMP2K, BRD10, BRWD3, BSDC1, BTBD3, BTBD7, BTG3, BZW1, C18orf32, C5orf15, C5orf22, C5orf24,
CAAP1, CAB39, CALCOCO2, CALCR, CALM1, CALU, CAMSAP2, CAPRIN1, CAPZA1, CARMIL1, CBLL1, CBX4, CCDC47, CCN2, CCNA2, CCNE2, CCNG1, CCNT2, CD164, CD274, CD2AP, CDC16, CDC27, CDK1, CDK14,
CDK6, CDK8, CDS1, CEBPB, CEBPG, CELF1, CENPQ, CEP192, CEP350, CERS5, CERS6, CFAP97, CFL2, CHD2, CHD8, CHD9, CHPT1, CILK1, CLASP2, CLINT1, CLOCK, CLTC, CMTM6, CNOT1, CNOT4,
CNOT6, CNOT9, COL19A1, COL3A1, COPA, COPS2, COQ10B, CPEB3, CPEB4, CREBRF, CRIM1, CRTAP, CRYBG1, CSDE1, CSNK1A1, CSNK1G1, CSNK1G3, CSNK2A1, CTSA, CUL3, CUL4B, CXCL1, CXCL2, CYBRD1, DCP2,
DCTN4, DDX17, DDX3X, DDX5, DEGS1, DENND1B, DENND4C, DENND6A, DESI1, DHX36, DIAPH2, DICER1, DIS3L2, DKK1, DMAC2L, DNAJA1, DNAJB14, DNAJC7, DNMT1, DOCK10, DORIP1, DPP8, DPP9, DPY19L4, DR1,
DSG2, DSTYK, DUSP10, DUSP11, DYRK1A, DYRK2, E2F3, EAF1, EDIL3, EEA1, EFNB2, EID1, EIF1, EIF2S3, EIF3A, EIF4B, EIF4E2, EIF4G1, EIF4G2, EIF5B, ELF1, ELOVL5, ELOVL7, EMC7, EMP1,
ENAH, ENC1, ENDOD1, ENSG00000254692, ENSG00000284292, EP300, EPB41L2, EPC2, EPDR1, ERCC4, ERCC6, ERH, ERO1A, ETF1, ETNK1, ETV3, ETV5, EXOC5, EXTL3, F2RL1, FAF1, FAF2, FAM135A, FAM13B, FAM161A,
FAM174A, FAM222B, FAM8A1, FAR1, FAT1, FAT4, FBN1, FBXO11, FBXO28, FBXO33, FEM1B, FEM1C, FERMT2, FH, FIGNL1, FIP1L1, FMR1, FNDC3A, FNDC3B, FNIP1, FOXC1, FOXN2, FOXP2, FRMD6, FRS2,
FSTL1, FZD5, FZD6, FZD8, G2E3, G3BP1, GABARAPL2, GATA3, GATAD2B, GDAP2, GFM1, GFPT1, GIGYF1, GJA1, GLCCI1, GLG1, GLO1, GLS, GMFB, GNAI1, GNB2, GNPNAT1, GPCPD1, GSK3B, GTF2A1,
GTF2A2, GTF3C2, GTF3C4, H1-0, H3C14, H3C15, HAPSTR1, HBS1L, HECTD1, HELLS, HELZ, HERC4, HGF, HIPK1, HIPK2, HNRNPA1, HNRNPA3, HNRNPC, HNRNPDL, HNRNPR, HOMER1, HOOK1, HOOK3, HPS3, HSP90AA1,
HSPA13, HUWE1, HYCC2, ICE1, IDH1, IGF1R, IGSF3, IL6ST, INO80D, INSIG2, IPO8, IQGAP1, IREB2, IRF2BP2, IRGQ, IRS2, ITGB8, JMY, KANK2, KBTBD6, KBTBD7, KCNN2, KDM5B, KDM7A, KHSRP,
KIAA1586, KIF20A, KIF3B, KIF5B, KIF5C, KLF3, KLF6, KLHL5, KMT2A, KMT2C, KMT5B, KNTC1, KPNA1, KPNA5, KPNA6, KPNB1, KRAS, KYAT3, L2HGDH, LACTB, LAMC1, LATS1, LATS2, LBR, LCOR,
LCORL, LGALS8, LHFPL2, LIMS1, LIN7A, LMAN1, LMTK2, LNPEP, LNX2, LOC128125822, LPGAT1, LPP, LRIF1, LRP5, LRP6, LRRC58, LRRCC1, LSM14A, LTN1, LTV1, MAFK, MAP1B, MAP3K1, MAP3K2, MAP3K21,
MAP3K7, MAP4K4, MAPK7, MARCHF6, MAT2A, MBD2, MBLAC2, MBNL1, MBTPS2, MCFD2, MDM2, MED13, MED13L, MEF2A, MEF2C, MEF2D, METAP1, MEX3B, MIDN, MIER3, MINDY2, MINPP1, MKLN1, MLLT1, MMD,
MMGT1, MMS22L, MOB1A, MOB4, MORC3, MOSPD2, MRPL15, MRPS10, MRPS21, MRTFB, MSANTD4, MSI2, MT-ND4, MT-ND4L, MTCH2, MTMR9, MTRR, MYC, MYLIP, MYO5A, N4BP2, N4BP2L2, NAA50, NACC2, NAP1L1,
NAPEPLD, NBN, NCOA2, NCOA3, NCOA7, NCS1, NDC1, NDFIP2, NDUFAF6, NEDD1, NEK7, NET1, NETO2, NEUROG2, NFAT5, NFATC2, NFIA, NFIL3, NFYB, NHLRC2, NIPBL, NLGN1, NLN, NPAT, NPLOC4,
NR2F2, NR3C1, NRP1, NSD1, NSD3, NUDT21, NUFIP2, NUMB, NUP153, NUP160, NUP188, NUP50, NUP98, OCRL, OGT, OSBPL3, OSBPL8, OSGIN2, OSTM1, OTULIN, OXR1, PABPC1, PABPC4, PAFAH1B1, PAICS,
PALM2AKAP2, PALS2, PAN3, PANK3, PAPOLA, PARP8, PAXBP1, PBRM1, PCDH18, PCDHA9, PCGF5, PCID2, PDCD10, PDE4B, PDE7A, PDGFA, PDHB, PDK1, PDZD2, PEG10, PELI1, PEX13, PEX19, PHF10, PHF20,
PHF6, PHIP, PHKA2, PHLDB2, PHRF1, PIAS2, PICALM, PIGK, PIK3CA, PIK3R1, PIKFYVE, PIP4P2, PJA2, PKIA, PKN2, PLAA, PLAG1, PLEKHB2, PLOD2, PMEPA1, PNO1, POGK, POT1, POU2F1, POU3F3,
PPFIBP1, PPM1A, PPP1CC, PPP2CA, PPP2R2A, PPP4R2, PPP4R3B, PPTC7, PPWD1, PRC1, PREPL, PRKAA1, PRKAA2, PRKCD, PRKCE, PRKD3, PRPF38B, PRPF39, PRPF40A, PRPF8, PRPS2, PRRC2C, PSME4, PTAR1, PTBP3,
PTEN, PTPN11, PTPN4, PTPRC, PURA, PURB, PYGO1, QKI, QSER1, RAB11FIP2, RAB12, RAB21, RAB22A, RAB3B, RAB3GAP2, RAB8B, RABGAP1L, RAC1, RAD21, RAD23B, RALA, RALGAPB, RANBP2, RAP1A, RAP1B,
RAPGEF2, RARS1, RASA2, RBBP6, RBM12, RBM26, RBM48, RBMS2, RC3H1, RC3H2, RCOR1, RCOR3, RDX, REEP5, RFK, RFX7, RGMB, RGS1, RHEB, RHOA, RHOB, RIDA, RIF1, RIT1, RLIM,
RMND5A, RNF103, RNF11, RNF139, RNF146, RNF217, RNGTT, RNMT, RO60, ROCK1, RORA, RP2, RPL38, RPL5, RPN2, RPRD1A, RREB1, RRM1, RRP15, RSF1, RSPRY1, RUNX1T1, SAMD4A, SAMD4B, SAMSN1,
SAP30L, SAV1, SBNO1, SC5D, SCAF4, SCML1, SCRN3, SDCBP, SEC23A, SEC24B, SEC24D, SEC31A, SECISBP2L, SEL1L, SEMA7A, SERINC3, SERP1, SESN2, SESN3, SETD2, SF3A3, SF3B1, SF3B3, SH3GLB1, SHCBP1,
SHOC2, SIK2, SIKE1, SIRT1, SKI, SLC12A2, SLC16A7, SLC1A1, SLC25A24, SLC25A3, SLC38A1, SLC38A2, SLC41A2, SLC66A3, SLC71A1, SLC7A1, SLIRP, SMAD2, SMAD5, SMAD6, SMARCA2, SMARCA5, SMARCAD1, SMARCC1, SMARCC2,
SMC3, SMG1, SMPDL3A, SNTB2, SNX16, SNX18, SOCS4, SOCS5, SOS1, SP1, SPATA13, SPCS3, SPEN, SPG11, SPOPL, SPPL3, SPRED1, SPRY2, SPRY4, SPTBN1, SPTLC1, SPTSSB, SREBF2, SRGN, SRP9,
SRPK1, SRPK2, SRPRA, SRSF1, SRSF10, SRSF11, SRSF2, SRSF4, SRSF7, SS18, SSH2, STAM, STARD13, STC1, STK38L, STRN, STX12, STXBP5, SUCO, SUGT1, SUZ12, SWAP70, SYAP1, SYF2, SYNCRIP,
SYNGR2, SYNJ2BP, SYT14, TAF3, TANK, TAOK1, TBL1XR1, TCAIM, TGFA, TGS1, THRAP3, TIGAR, TIRAP, TLE1, TM9SF2, TMA16, TMED4, TMED7, TMED7-TICAM2, TMEM128, TMEM135, TMEM144, TMEM170A, TMEM200A, TMEM245,
TMEM41B, TMEM65, TMPO, TMSB10, TMX4, TNFAIP3, TNFSF9, TNPO1, TNRC6B, TOGARAM1, TOMM20, TOP2B, TOR1AIP2, TP53INP1, TRA2A, TRA2B, TRAM1, TRAPPC8, TRIM23, TRIM24, TRIM35, TRMT112, TRPC1, TRPS1, TRUB1,
TSC22D2, TSPAN13, TSPAN14, TUT7, TXNRD1, UBAP2L, UBE2D1, UBE2G2, UBE2J1, UBE2K, UBE2W, UBE2Z, UBE3A, UBE4A, UBLCP1, UBN2, UBQLN1, UBR1, UBXN2B, UGCG, UHMK1, USP13, USP24, USP31, USP34,
USP47, USP6NL, VAPB, VCPIP1, VEGFA, VEZF1, VPS13C, VPS13D, VSIG10, WAC, WBP4, WDR20, WDR26, WDR3, WDR43, WDR76, WLS, WWTR1, XPO1, XPO4, XPO7, XPOT, XRCC5, XRN1, YAP1,
YIPF4, YME1L1, YOD1, YWHAE, ZBED6, ZBTB10, ZBTB11, ZBTB20, ZBTB33, ZBTB34, ZBTB4, ZBTB6, ZCCHC2, ZDBF2, ZDHHC21, ZDHHC5, ZFP1, ZFP91, ZFTA, ZHX1, ZIC5, ZKSCAN2, ZMYM2, ZNF148, ZNF175,
ZNF253, ZNF260, ZNF264, ZNF268, ZNF292, ZNF384, ZNF43, ZNF462, ZNF548, ZNF595, ZNF608, ZNF644, ZNF652, ZNF697, ZNF770, ZNF780A, ZNF791, ZNF827, ZNF92, ZRANB2, ZSWIM6, ZXDA

Targets supported by HITS-CLIP, PAR-CLIP, qCLASH (6):
ADAM9 CHM DHX15 MT-ND1 SLC35F5 TMED10

Targets supported by HITS-CLIP, qCLASH (2):
PLK2, USP7

Targets supported by PAR-CLIP (985):
AAK1, ABCD2, ABHD10, ABHD12, ACAP2, ACO2, ACVR2A, ADAM17, ADCY1, ADIPOR2, ADNP, ADO, ADPRH, AEBP2, AFF1, AFMID, AGFG2, AGPAT5, AGPS, AHNAK, AHR, AHSA1, AIRIM, AKAP11, ALDH9A1,
ALKBH4, ALYREF, AMZ2, ANAPC7, ANGPT1, ANKRD33B, ANKRD40, AP1G1, AP1S1, AP1S3, AP3S1, AP3S2, APBB2, APOBEC3G, APPL1, ARHGAP19, ARID5B, ARK2N, ARL4A, ARL6IP1, ARPC2, ASPH, ASXL1, ASXL2, ASZ1,
ATF7, ATG12, ATG16L1, ATG2B, ATP5MC3, ATP6V0D1, ATP8B2, ATXN1L, ATXN7L3, AUNIP, B2M, B4GALT5, BABAM2, BACE2, BAG5, BAX, BCAP29, BCL11A, BCL2, BDP1, BICRAL, BIRC3, BKGD, BLOC1S4, BLOC1S6,
BMF, BMPR1A, BNIP2, BNIP3L, BRD2, BRD3, BRD4, BRK1, BTN2A2, C11orf58, C18orf54, C1GALT1, C1QBP, C1QL1, C1RL, C21orf91, C22orf39, C3orf38, C6orf62, C9orf72, CA13, CA2, CACUL1, CALM2, CALR,
CANX, CAP1, CAPN15, CASP3, CBFB, CBL, CBLB, CCAR1, CCDC43, CCDC71L, CCDC93, CCN1, CCNB2, CCND3, CCNG2, CCNI2, CCNJ, CCNL1, CCP110, CCR5, CCT2, CCT5, CCT8, CD22, CD226,
CD58, CD81, CD82, CD86, CDADC1, CDC23, CDC42SE2, CDK12, CDK19, CDK2, CDKN1B, CDKN2A, CEBPZ, CELSR3, CENPF, CEP55, CEPT1, CERS2, CFH, CFHR1, CHCHD4, CHD3, CHD4, CHEK1, CHIC1,
CHST15, CHTOP, CHURC1, CIITA, CISH, CLASRP, CLDN12, CLDND1, CLEC16A, CLIP4, CLN6, CLN8, CLTA, CMBL, CMC1, CMKLR1, CMPK1, CNTNAP2, COASY, COL5A2, COMMD2, COPB2, COQ2, CPEB2, CRK,
CROT, CRTC2, CS, CSGALNACT2, CSNK1E, CSNK2A2, CSRNP2, CTCF, CTDNEP1, CTNNA1, CUX1, CXCL8, CXXC4, CYB5D1, CYB5R4, CYP2U1, DAZAP2, DCAF1, DCAF16, DCAF6, DCPS, DCUN1D1, DDHD1, DDR1, DDX21,
DDX27, DDX39B, DECR1, DENND11, DENND2D, DENND4A, DGKH, DHX29, DIDO1, DMD, DMXL2, DNAJB4, DNAJC10, DNAJC13, DNAJC25-GNG10, DNM1L, DOCK4, DOCK8, DPH2, DPH3, DPPA4, DROSHA, DTD2, DTL, DUSP1,
DUSP14, DUSP3, DYNC1H1, DYNC1LI2, DYRK3, EARS2, ECPAS, EED, EFCAB14, EGF, EID2, EIF2AK2, EIF3E, EIF3F, EIF3L, EIF4A1, EIF5, ELK4, ELL2, ELOC, ELOVL2, ELP1, ELP4, EMSY, ENPP5,
ENTPD1, ENTPD4, ENTPD7, EPB41L4A, ERGIC2, ERI1, ERICH1, ESD, ESF1, ETFDH, EXOC8, EYA3, FAM120AOS, FAM162A, FAM217B, FAM76A, FANCL, FANCM, FAS, FBXL2, FBXL3, FBXL5, FBXO45, FBXO8, FEN1,
FERMT3, FEZ2, FEZF1, FGF2, FGF9, FHIP1A, FIGN, FKBP1C, FLNB, FMNL3, FN1, FNBP1, FNBP4, FOXG1, FOXK1, FOXM1, FSBP, FSD1L, FUBP3, FUCA2, FXN, GADD45A, GALK2, GALNT2, GALNT3,
GALNT6, GART, GBE1, GCH1, GCNT1, GCNT2, GCNT4, GDA, GINM1, GK5, GLTP, GNA12, GNA13, GNE, GNG12, GNL3, GOLGA3, GORAB, GOSR1, GPATCH2, GPATCH2L, GPM6A, GPS2, GRB7, GSKIP,
GSR, GSTCD, GTF2H3, GTF3C3, H2AC12, H2AZ2, H2BC10, H2BC26, H3C12, H4C3, HDAC2, HDAC4, HELB, HEPHL1, HEY2, HIP1, HIRA, HIST1H3B, HMGA2, HMGB3, HMGCR, HMGXB4, HNF4G, HNRNPA2B1, HNRNPH1,
HNRNPM, HNRNPU, HNRNPUL1, HOXA13, HOXA3, HOXB8, HPF1, HSP90AB1, HSPD1, HTR2C, HUS1, HYCC1, IFI44L, IFIT5, IFT74, IGF2, IKBIP, IKZF3, IL18R1, IL21R, ILF3, ILRUN, IMMP2L, ING3, INHBA,
INTS14, IPO5, IQSEC2, IRAK1BP1, IRF1, IRF4, ITGA2, ITGAV, ITPKB, ITSN2, IVD, JCHAIN, JMJD1C, KATNA1, KBTBD8, KCNN3, KCTD13, KDM3A, KGD4, KIAA1143, KIAA1191, KIF11, KIF1C, KIF20B, KIF2A,
KLHDC10, KLHL2, KLHL21, KLHL28, KLHL42, KLHL8, KMT2D, KRABD4, KRABD5, KRCC1, KRR1, L3MBTL3, LAMP2, LASP1, LDAF1, LDAH, LIF, LIMA1, LIN28B, LITAF, LMNB1, LMO4, LONP2, LPIN1, LRAT,
LRCH3, LRIG1, LRP10, LRP11, LRRC37B, LRRC8D, LYSMD2, MAL2, MAP3K20, MAP3K5, MAP4, MAPDA, MAPRE3, MARK1, MASTL, MAT2B, MBP, MCAM, MCM4, MCTP2, MECP2, MED15, MED23, MED30, MED31,
MED6, MESD, METAP2, METTL9, MEX3C, MGA, MGAT2, MGST1, MIB1, MIS18A, MISO1, MLX, MMP14, MMP24, MMRN1, MOAP1, MPP7, MRPL18, MS4A14, MSN, MT-CYB, MT-ND5, MTA2, MTBP, MTERF1,
MTF2, MTHFD2, MTPN, MTR, MTRFR, MTUS1, MTX3, MXI1, MYEF2, MYH9, MYL6, MYO19, NAA16, NAA40, NANP, NARS1, NAT1, NBEA, NCKAP1, NDUFAF5, NDUFB10, NDUFB4, NECTIN3, NELFCD, NEMP1,
NEO1, NEXN, NFIB, NFX1, NHLRC3, NHS, NID1, NKTR, NKX2-2, NLRX1, NME1, NME4, NOC3L, NOL7, NONO, NOP58, NPM1, NR1D2, NRP2, NRROS, NSD2, NT5DC1, NTRK2, NUDCD1, NUDT15,
NUDT3, NUMA1, NUP42, NUP58, OAS2, OCIAD1, ORC2, ORC3, ORMDL1, OSBPL10, OTUD4, P2RY1, PA2G4, PABIR1, PABIR3, PAFAH1B2, PAG1, PAH, PARD6B, PARPBP, PAWR, PBLD, PBX1, PCBD1, PCF11,
PCIF1, PCYT1A, PDE8A, PDIA3, PDIK1L, PELO, PER2, PEX2, PFKM, PFN2, PGBD4, PGD, PGM3, PGPEP1, PHACTR2, PHC3, PIGV, PIK3C2B, PIK3R5, PISD, PITRM1, PKP1, PKP4, PLPP3, PNPLA2,
PNPLA8, POFUT3, POLD3, POLR1F, POLR2A, POLR2B, POLR3G, POM121, POM121C, POMP, POMT1, PPA1, PPARGC1A, PPIG, PPIL4, PPP1R11, PPP1R3B, PPP2R2D, PPP3R1, PPP4R3A, PPP6R1, PRAG1, PRDM1, PRDM2, PRDX1,
PRDX3, PRKAB2, PRKACB, PRKAR1A, PROSER1, PRPF4, PRRG1, PRSS23, PSAP, PSD3, PSEN1, PSMA1, PSMA5, PSMB4, PSMD10, PTER, PTGES3, PTGS2, PTP4A2, PTPRJ, PTPRK, PUS7L, PYGL, PYGO2, RAB11A,
RAB1A, RAB2B, RAB36, RAB3GAP1, RAB3IP, RAB5IF, RAB6A, RABL3, RAG1, RAN, RAPH1, RARG, RASSF3, RASSF8, RB1, RBCK1, RBM12B, RBM14, RBM15, RBM28, RBM4, RBM47, RBMS1, RBMX, RBPJ,
RBSN, RCC2, RDH10, RECQL, REL, RELCH, RELL1, REST, RFWD3, RHEBL1, RHOBTB3, RIMOC1, RIOX2, RLIG1, RMDN2, RNASEH1, RND3, RNF111, RNF152, RNF19A, RNF2, RNF213, RNF41, RNPS1, RPA1,
RPL23, RPL27, RPL37, RPP30, RPRD1B, RPS20, RPS27A, RRM2B, RRP7A, RSBN1, RTF1, RTKN2, RTN4, RUBCN, RUFY3, S100A11, S1PR1, SACS, SAP18, SARAF, SATB1, SBNO2, SCAF11, SCPEP1, SELENOI,
SEMA3C, SEMA3F, SENP6, SERAC1, SF3A1, SF3B4, SFMBT1, SGPP1, SGPP2, SH3BGRL, SHISA4, SIPA1L1, SIX2, SLAIN2, SLC11A2, SLC15A4, SLC16A1, SLC1A5, SLC25A32, SLC25A33, SLC29A2, SLC30A1, SLC30A4, SLC30A7, SLC35A3,
SLC35D4, SLC36A1, SLC6A6, SLC7A6, SLFN13, SLX4, SMAD1, SMAP1, SMC4, SMCR8, SMIM13, SMS, SNAPC5, SNRK, SNRNP200, SNRNP27, SNRNP70, SNRPA1, SNTB1, SNX11, SNX27, SOCS6, SOCS7, SOD2, SOX9,
SP100, SPAG1, SPHK1, SPRED2, SPTAN1, SPTLC2, SQOR, SREK1, SRF, SRP72, SRSF6, SRSF8, SSH1, ST6GAL1, STAG2, STAMBPL1, STARD4, STAU1, STBD1, STC2, STMP1, STOM, STS, STYX, SUCNR1,
SUMO3, SUPT16H, SYDE2, SYNGR3, SYNPO, SYNRG, SYT6, TACC1, TACR3, TAF2, TAF4B, TAF5L, TASOR2, TBCD, TCF12, TCF3, TCF4, TCTN3, TFCP2, TFPI2, TGFBR1, THAP1, THSD4, THYN1, TIAM2,
TIMCC, TIPARP, TK2, TLK1, TMED1, TMEFF2, TMEM117, TMEM147, TMEM14C, TMEM167A, TMEM184C, TMEM209, TMEM267, TMEM38B, TNC, TNPO3, TOM1L2, TOMM70, TOR2A, TPGS2, TPP1, TPX2, TRAPPC13, TRIM2, TRIM22,
TRIM32, TRIM36, TRIM58, TRIM59, TRIM65, TRIM71, TRIP13, TRMT10A, TRMT11, TRMT2B, TRNT1, TSKU, TSLIG3B, TSPAN6, TSPYL1, TTC14, TTC33, TTC6, TTC7A, TTC9, TTPAL, TTYH3, TUBA1A, TVP23C, TWF1,
UBE2E2, UBE2G1, UBE2H, UBE2L6, ULBP2, USP1, USP11, USP19, USP30, USP37, USP39, USP42, UTP23, UTP4, UVSSA, VAMP8, VGLL4, VPS50, VPS72, WARS1, WARS2, WASF2, WASHC4, WBP11, WDCP,
WDFY1, WDR12, WDR19, WDR41, WDR45B, WDR75, WDR82, WDR89, WIPI2, WTAP, WWP1, YEATS4, YIPF5, YPEL1, YRDC, YTHDC1, YWHAH, YWHAZ, ZBED11, ZBED5, ZBTB21, ZBTB37, ZBTB38, ZBTB40, ZBTB47,
ZBTB7A, ZC3H6, ZC3H7B, ZC3H8, ZC3HAV1, ZCCHC4, ZCCHC9, ZDHHC20, ZDHHC23, ZDHHC3, ZEB1, ZFAND1, ZFAND5, ZFHX3, ZFHX4, ZFP62, ZFP82, ZFX, ZFYVE26, ZIC3, ZMAT3, ZMYM4, ZMYND11, ZNF100, ZNF106,
ZNF12, ZNF121, ZNF124, ZNF136, ZNF143, ZNF160, ZNF180, ZNF195, ZNF202, ZNF217, ZNF24, ZNF248, ZNF25, ZNF267, ZNF273, ZNF274, ZNF275, ZNF280B, ZNF280D, ZNF329, ZNF33A, ZNF383, ZNF416, ZNF429, ZNF432,
ZNF436, ZNF443, ZNF451, ZNF484, ZNF506, ZNF507, ZNF518A, ZNF519, ZNF563, ZNF564, ZNF585B, ZNF587B, ZNF605, ZNF614, ZNF618, ZNF619, ZNF623, ZNF624, ZNF626, ZNF639, ZNF655, ZNF678, ZNF681, ZNF695, ZNF706,
ZNF714, ZNF716, ZNF721, ZNF726, ZNF737, ZNF738, ZNF749, ZNF766, ZNF81, ZNF850

Targets supported by PAR-CLIP, qCLASH (2):
- MT-CO1 (mitochondrially encoded cytochrome c oxidase I)
- MT-ATP8 (mitochondrially encoded ATP synthase 8)

Targets supported by qCLASH (2):
- AMD1 (adenosylmethionine decarboxylase 1)
- TPK1 (thiamin pyrophosphokinase 1)

microRNA: hsa-miR-374b-5p
